Organism: Homo sapiens
Source: miEAA, GO Annotations indirect mature

microRNAs (58):
hsa-miR-4793-3p, hsa-miR-648, hsa-miR-2682-5p, hsa-miR-6512-3p, hsa-miR-558, hsa-miR-659-3p, hsa-miR-107, hsa-miR-4752, hsa-miR-4477a, hsa-miR-9-5p, hsa-miR-376b-5p, hsa-miR-508-5p, hsa-miR-412-3p, hsa-miR-8485, hsa-miR-661, hsa-miR-142-3p, hsa-miR-652-3p, hsa-miR-4252, hsa-miR-376c-5p, hsa-miR-7114-5p, hsa-miR-6511a-5p, hsa-miR-432-5p, hsa-miR-3691-5p, hsa-miR-8056, hsa-miR-1827,
hsa-miR-4486, hsa-miR-548at-5p, hsa-miR-588, hsa-miR-6720-5p, hsa-miR-143-3p, hsa-miR-501-5p, hsa-miR-7703, hsa-miR-6806-5p, hsa-miR-6729-5p, hsa-miR-3939, hsa-miR-5191, hsa-miR-29b-3p, hsa-miR-4487, hsa-miR-940, hsa-miR-34b-5p, hsa-miR-4708-5p, hsa-miR-6789-3p, hsa-miR-6808-5p, hsa-miR-766-3p, hsa-miR-6840-3p, hsa-miR-939-3p, hsa-miR-449c-5p, hsa-miR-1910-3p, hsa-miR-193b-5p, hsa-miR-4649-5p,
hsa-miR-6893-5p, hsa-miR-4770, hsa-miR-6849-3p, hsa-miR-874-5p, hsa-miR-122b-5p, hsa-miR-3160-3p, hsa-miR-6088, hsa-miR-544a

microRNA set: negative regulation of respiratory burst involved in inflammatory response (GO:0060266)
